Organism: Xenopus laevis
Source: Gene Ontology annotations
Aspect: molecular function
Evidence codes: IDA direct assay

Genes annotated directly (1):
- elavl2.L (ELAV like neuron-specific RNA binding protein 2 L homeolog): enables, IDA PMID:16930598

GO term: uridine-rich cytoplasmic polyadenylylation element binding
Binding to a U-rich sequence in the 3'-end of nuclear-transcribed mRNAs; required for cytoplasmic polyadenylylation.
Identifier: GO:0017131
Synonyms: U-rich CPE binding; uridine-rich cytoplasmic polyadenylation element binding
Parent terms: is a poly-pyrimidine tract binding
